# transcription factor activity, RNA polymerase II distal enhancer sequence-specific binding (GO:0003705)

Organism: Drosophila melanogaster
Source: FlyEnrichr library GO Molecular Function 2018
Set type: genes annotated to a Gene Ontology molecular function

Genes (62):
- gt (giant)
- zen (zerknullt)
- exd (extradenticle)
- HGTX (HGTX)
- Ubx (Ultrabithorax)
- rn (rotund)
- bin (biniou)
- Mad (Mothers against dpp)
- cocoon (cocoon)
- Optix (optix)
- hth (homothorax)
- Antp (Antennapedia)
- B-H2 (BarH2)
- shn (schnurri)
- hb (hunchback)
- so (sine oculis)
- SoxN (SoxNeuro)
- bap (bagpipe)
- btd (buttonhead)
- CG1663 (uncharacterized protein)
- sd (scalloped)
- Dfd (Deformed)
- B-H1 (BarH1)
- Mef2 (Myocyte enhancer factor 2)
- zfh1 (Zn finger homeodomain 1)
- Kr (Kruppel)
- tgo (tango)
- chn (charlatan)
- pan (pangolin)
- Doc1 (Dorsocross1)
- eve (even skipped)
- aop (anterior open)
- Six4 (Six4)
- ara (araucan)
- toy (twin of eyeless)
- sens (senseless)
- lbe (ladybird early)
- ey (eyeless)
- tin (tinman)
- prd (paired)
- nau (nautilus)
- dl (dorsal)
- ss (spineless)
- slp1 (sloppy paired 1)
- tup (tailup)
- lmd (lame duck)
- abd-A (abdominal A)
- gl (glass)
- ci (cubitus interruptus)
- ftz (fushi tarazu)
- vg (vestigial)
- D (Dichaete)
- opa (odd paired)
- lab (labial)
- bcd (bicoid)
- caup (caupolican)
- twi (twist)
- lz (lozenge)
- tll (tailless)
- sv (shaven)
- Doc2 (Dorsocross2)
- TBPH (TAR DNA-binding protein-43 homolog)
